GO term: myosin binding
Species: Gallus gallus
Database: Gene Ontology annotations
Description: Binding to a myosin; myosins are any of a superfamily of molecular motor proteins that bind to actin and use the energy of ATP hydrolysis to generate force and movement along actin filaments.
Identifier: GO:0017022
Parent terms: is a cytoskeletal protein binding
Child terms with annotated genes: myosin V binding (8); myosin light chain binding (7); myosin heavy chain binding (5); myosin II binding (8); myosin VI binding (3)
Aspect: molecular function
Evidence codes: IBA biological aspect of ancestor; IEA electronic annotation; IPI physical interaction

Genes annotated directly (4):
- ACTC1 (actin alpha cardiac muscle 1): enables, IBA; IEA
- CALD1 (caldesmon 1): enables, IEA; IBA
- CALM2 (calmodulin 2): enables, IPI with UniProtKB:Q29122 PMID:15037754
- MLPH (melanophilin): enables, IBA; IEA

Genes annotated directly: enables, IEA (13):
A0A8V0YA44, A0A8V0YTP2, ANKS4B, ARFGEF1, DMD, GIPC1, KIRREL1, LARP6, MYBPC3, RALA, TRIM32, USH2A, VEZT

Genes annotated directly: enables, IBA (4):
- HAP1 (huntingtin associated protein 1)
- MYRIP (myosin VIIA and Rab interacting protein)
- TRAK1 (trafficking kinesin protein 1)
- TRAK2 (trafficking kinesin protein 2)

Further genes annotated to more specific terms (25):
RAB3C, TOM1, MYLK2, STXBP5L, MYH11, MYL12A, MYL6, LLGL1, GSN, MYL12B, IQGAP3, RAB10, RAB3A, RAB14, A0A8V1ABB1, LMTK2, LLGL2, MYOC, MYL9, RAB11A, MYO19, RAB39B, SPATA6, RAB10L, CXCR4
